chrUScaf2115 27138 32113
Sus scrofa, miEAA, miRBase Cluster precursor

microRNAs (3):
ssc-mir-376a ssc-mir-376c ssc-mir-381
